hindbrain maturation (GO:0021578)
Danio rerio, FishEnrichr library GO Biological Process GeneRIF Predicted zscore

Set type: genes predicted for the term from their co-expression with genes already linked to it

Genes (93):
- lama1 (laminin subunit alpha 1)
- smo (smoothened, frizzled class receptor)
- barx1 (BARX homeobox 1)
- vangl2 (VANGL planar cell polarity protein 2)
- nog1 (noggin 1)
- bmp5 (bone morphogenetic protein 5)
- lamb1a (laminin subunit beta 1a)
- fli1 (Fli-1 proto-oncogene, ETS transcription factor)
- hes1 (hes family bHLH transcription factor 1)
- notch3 (notch receptor 3)
- nr2f2 (nuclear receptor subfamily 2, group F, member 2)
- id1 (inhibitor of DNA binding 1, HLH protein)
- col4a5 (collagen type IV alpha 5 chain)
- foxc1b (forkhead box C1b)
- her2 (hairy-related 2)
- foxc1a (forkhead box C1a)
- tfap2c (transcription factor AP-2 gamma (activating enhancer binding protein 2 gamma))
- frem1b (Fras1 related extracellular matrix 1b)
- itga8 (integrin subunit alpha 8)
- fzd2 (frizzled class receptor 2)
- gli2a (GLI family zinc finger 2a)
- fbn3 (fibrillin 3)
- ackr3b (atypical chemokine receptor 3b)
- pdgfra (platelet-derived growth factor receptor, alpha polypeptide)
- grem2b (gremlin 2, DAN family BMP antagonist b)
- isl2a (ISL LIM homeobox 2a)
- ajuba (ajuba LIM protein)
- col2a1b (collagen, type II, alpha 1b)
- pax9 (paired box 9)
- carm1 (coactivator associated arginine methyltransferase 1)
- dlx3b (distal-less homeobox 3b)
- igf2bp1 (insulin like growth factor 2 mRNA binding protein 1)
- wls (Wnt ligand secretion mediator)
- myh10 (myosin, heavy chain 10, non-muscle)
- col18a1a (collagen type XVIII alpha 1 chain a)
- boc (BOC cell adhesion associated, oncogene regulated)
- sec31a (SEC31 homolog A, COPII coat complex component)
- tbx2b (T-box transcription factor 2b)
- dld (deltaD)
- gpc4 (glypican 4)
- fgfr2 (fibroblast growth factor receptor 2)
- epha4a (eph receptor A4a)
- qkia (QKI, KH domain containing, RNA binding a)
- sox9a (SRY-box transcription factor 9a)
- fzd7a (frizzled class receptor 7a)
- e2f7 (E2F transcription factor 7)
- flot2a (flotillin 2a)
- fgf3 (fibroblast growth factor 3)
- pcna (proliferating cell nuclear antigen)
- selenon (selenoprotein N)
- dlx5a (distal-less homeobox 5a)
- pcdh18b (protocadherin 18b)
- cdh2 (cadherin 2, type 1, N-cadherin (neuronal))
- hgfa (hepatocyte growth factor a)
- ephb4b (eph receptor B4b)
- ephb4a (eph receptor B4a)
- sox5 (SRY-box transcription factor 5)
- cdon (cell adhesion associated, oncogene regulated)
- hapln1a (hyaluronan and proteoglycan link protein 1a)
- crabp2b (cellular retinoic acid binding protein 2, b)
- tfap2a (transcription factor AP-2 alpha)
- yap1 (Yes1 associated transcriptional regulator)
- gsc (goosecoid)
- ednraa (endothelin receptor type Aa)
- mdka (midkine a)
- meis3 (myeloid ecotropic viral integration site 3)
- gli2b (GLI family zinc finger 2b)
- nr2f1a (nuclear receptor subfamily 2, group F, member 1a)
- pbx4 (pre-B-cell leukemia transcription factor 4)
- dcaf7 (ddb1 and cul4 associated factor 7)
- col4a6 (collagen, type IV, alpha 6)
- plod1a (procollagen-lysine, 2-oxoglutarate 5-dioxygenase 1a)
- sox11a (SRY-box transcription factor 11a)
- nr2f1b (nuclear receptor subfamily 2, group F, member 1b)
- ewsr1a (EWS RNA binding protein 1a)
- smarca4a (SWI/SNF related BAF chromatin remodeling complex subunit ATPase 4a)
- dlx2a (distal-less homeobox 2a)
- ube2ib (ubiquitin-conjugating enzyme E2Ib)
- hoxd4a (homeobox D4a)
- shox (shox homeobox)
- dlx6a (distal-less homeobox 6a)
- meis1b (Meis homeobox 1 b)
- ybx1 (Y box binding protein 1)
- efnb2b (ephrin B2b)
- dlx1a (distal-less homeobox 1a)
- wnt5b (wingless-type MMTV integration site family, member 5b)
- dla (deltaA)
- hey1 (hes related family bHLH transcription factor with YRPW motif 1)
- jam3b (junctional adhesion molecule 3b)
- gbx2 (gastrulation brain homeobox 2)
- greb1 (growth regulating estrogen receptor binding 1)
- zeb1b (zinc finger E-box binding homeobox 1b)
- zbtb16a (zinc finger and BTB domain containing 16a)
